Gene list: PMC5405195-mmc5.xlsx-qvalue 0 1-Gene Lists Containing Significantly Up- And Downregulated Genes
Species: Homo sapiens
Database: Enrichr library Rummagene signatures
Study: PMC5405195
Set type: gene sets mined from supplementary tables of open-access papers
Resource: https://rummagene.com/

Labelled up (590):
AADAT, ABCC1, ABCC4, ABCF3, ABHD2, ABHD3, ACAA1, ACACA, ACAD8, ACOT9, ACOX3, ACSL3, ADAM7, ADAMTS1, ADPGK, ADPRM, ADRB2, AGPAT5, AHNAK, AKAP13, AKAP17A, AKAP17BP, ALDH1A3, ALDH4A1, AMACR,
ANKRD37, AP1B1, APEX2, APIP, APP, APPBP2, ARCN1, ARF4, ARFGAP3, ARG2, ARID5B, ARL2BP, ASIP, ATAD2, ATG101, ATOSB, ATP1A1, ATP6V0A2, ATP6V1D, ATXN2, AZGP1, B2M, BAD, BAG3, BBS4,
BBX, BCAP29, BCCIP, BCL2L1, BEND4, BMPR1A, BRD2, BTAF1, BTG1, C8orf44-SGK3, CALU, CAMKK2, CANT1, CAP2, CARMIL1, CBLL1, CBLL2, CCDC15, CCNYL1, CCNYL2, CCNYL3, CDC14B, CDC14C, CDC42BPA, CDC42EP3,
CDH15, CDK2AP2, CDK5R1, CEBPD, CEMIP2, CENPN, CEP20, CERT1, CFAP298, CHD7, CHKA, CKAP4, CLDN12, CLDN8, CMC2, COG3, COL4A5, COQ10B, CORO1B, CORO2A, CPEB3, CREB3L2, CREB3L4, CRELD2, CRISPLD2,
CRLS1, CROT, CRY1, CSK, CSNK1A1, CSNK1G3, CSPP1, CYP11A1, CYP2U1, CYTH1, DBI, DCAF6, DDIAS, DEGS1, DERL2, DHCR24, DIPK2A, DNAJB11, DNAJB9, DNAJC3, DNASE2B, DNM1L, DTX2, DYNLL2, EAF2,
ECI2, EDEM1, EFCAB12, EFNA5, EFS, EHF, ELAPOR2, ELF2, ELK4, ELL2, ELMO2, ELOVL1, EML1, ENDOD1, ENTPD6, EPN2, ERLEC1, ERN1, ERRFI1, ETS1, EVA1B, EXTL2, EZR, F2RL1, F5,
FAM107A, FAM174B, FAM43A, FASN, FAT1, FBXO38, FBXW2, FDFT1, FECH, FEM1C, FGFRL1, FHDC1, FICD, FKBP2, FKBP5, FNBP1L, FOXD4, FOXD4L1, FOXD4L3, FOXD4L4, FOXD4L5, FOXD4L6, FRYL, FXR2, FYRD1,
G3BP2, GADD45G, GARRE1, GBF1, GCNT1, GFPT1, GLIPR2, GLMP, GLRX, GLRX2, GLUD1, GLUD2, GMPPA, GMPPB, GNA12, GNL3, GNMT, GOLGA2, GOLGA3, GOLGB1, GOLPH3, GREB1, GRHL2, GTF2E2, GUCY1A1,
HERC3, HERC6, HERPUD1, HES6, HGD, HID1, HIPK2, HLA-DMA, HLA-DMB, HMGCR, HMGCS1, HOMER2, HPGD, HS3ST1, HSD17B4, HSP90B1, HSP90B2P, HSPA5, HYOU1, ID2, IDH1, IGF1R, IMPA2, IMPDH1, INIP,
INSIG1, INTS10, INTS6, IQCB1, IQGAP2, IQUB, IRS2, ISG20, ITGAV, JAG1, JPH1, JUN, KAT2B, KCNMA1, KCNN2, KCTD3, KCTD5, KCTD9, KDELR2, KIF20A, KIF22, KIF5C, KLF15, KLF6, KLHL20,
KLHL29, KLHL36, KLK1, KLK4, KNSTRN, KRT18, KRT8, LAMA1, LAMC1, LCP1, LDLR, LIMCH1, LIN7B, LONRF1, LPAR3, LRIG1, LRRC8A, LRRFIP2, LYPLAL1, MAF, MAFB, MAK, MALT1, MANF, MAP2,
MAP2K4, MAP7D1, MAPK6, MAPK7, MARCHF5, MARCKS, MBOAT2, MCCC2, MCEE, MCFD2, MCPH1, MEAF6, MERTK, MESP1, MEX3B, MGAT2, MICAL1, MKLN1, MLPH, MOB4, MON1B, MPC2, MPHOSPH10, MPHOSPH9, MPZL1,
MRPS18A, MSX1, MTFP1, MTM1, MTMR12, MTMR2, MTMR9, MTOR, MTRFR, MYADM, MYCBP2, MYDGF, NAMPT, NANS, NAPA, NAT1, NAT2, NCAPD3, NDEL1, NDFIP2, NDRG1, NECTIN2, NEDD4L, NFIB, NFKBIA,
NKX3-1, NKX3-2, NPC1, NPPC, NSMAF, NT5DC1, NT5DC3, NTAQ1, NXF2, NXF2B, OAT, OCRL, ODC1, ORC5, ORM1, ORM2, OSBP, OSBPL8, OSTC, OTULIN, OTULINL, PACS1, PACSIN1, PACSIN2, PAK1IP1,
PARVA, PASK, PDE9A, PDIA5, PDIA6, PDLIM5, PDS5B, PEA15, PEX10, PGC, PGM2, PGM3, PIAS1, PIGY, PITHD1, PLCXD1, PLPP1, PLPP5, PLPP6, PMEPA1, PNKD, PNMA1, POLR3E, PPFIBP1, PPFIBP2,
PPM1A, PPM1F, PPM1K, PPP1CB, PPP1R13B, PPP2CB, PRAG1, PRDX6, PREB, PRIM2, PRKCA, PRKCH, PRR15L, PRR5, PSMA6, PSMD8, PTPN1, PTPN9, PTPRM, PUS3, PYGB, RAB27A, RAB28, RAB3B, RAB4A,
RALBP1, RAMAC, RAMACL, RAPGEF5, RASD1, RASSF7, RBBP4, RBM12, RDH10, RER1, RHBDF1, RHOBTB3, RHOU, RIPK4, RIPOR2, RLN1, RLN2, RMC1, RNF150, RNF24, RNF4, RRBP1, S100A11, SASH1, SAT1,
SC5D, SCAP, SDCBP, SDF2L1, SEC13, SEC22C, SEC23B, SEC24B, SEC24C, SEC61A1, SEC61G, SELENOP, SELENOS, SERP1, SERPINE2, SERTAD3, SETBP1, SETDB2, SGK1, SGK3, SHROOM2, SHROOM3, SLC10A3, SLC10A7, SLC16A6,
SLC22A23, SLC25A16, SLC25A20, SLC25A25, SLC25A37, SLC25A42, SLC29A2, SLC2A1, SLC2A12, SLC2A14, SLC2A3, SLC30A7, SLC35F2, SLC41A1, SLC45A3, SMAP1, SMPD2, SMS, SNAI2, SNRNP40, SNX25, SOCS2, SORD, SPATC1L, SPCS3,
SPDEF, SPECC1L, SPOCK1, SPRED1, SPRYD7, SRF, SRP19, SRP68, SRPRB, SS18L2, SSR1, SSR2, ST6GALNAC1, STARD3NL, STAT3, STEAP4, STK17B, STK39, STK40, STX5, SURF4, SYVN1, TACC2, TBC1D4, TBC1D8,
TBL1X, TBL1Y, TBX15, TEX2, THRAP3, THYN1, TIPARP, TM4SF1, TMED10, TMED5, TMED9, TMEFF2, TMEM125, TMEM39A, TMEM41B, TMEM79, TMPRSS2, TNFAIP8, TNFRSF10A, TNFRSF10B, TNFRSF10C, TNFRSF10D, TNFRSF19, TNFRSF1A, TNK2,
TPD52, TPM1, TRAFD1, TRAM1, TRAPPC11, TRIM33, TRIM43, TRIM43B, TRIM49, TRIM49B, TRIM49C, TRIM49D1, TRIM49D2, TRIM51, TRIM51G, TRIM64, TRIM64B, TRIM64C, TRIM77, TRPM4, TRPM8, TSC2, TSC22D1, TSKU, TSPYL2,
TSPYL4, TUBA3C, TUBA3D, TULP3, TWIST1, TXNDC11, UAP1, UBE2E2, UBE2G1, UBE2J1, UGT2B10, UGT2B11, UGT2B15, UGT2B17, UGT2B28, UGT2B4, UGT2B7, USP10, VCL, VEGFA, VLDLR, WASHC3, WDR37, WFS1, WHAMM,
WIPI1, WNT7B, WWC1, YIPF1, ZBTB10, ZBTB16, ZBTB24, ZMIZ1, ZNF18, ZNG1A, ZNG1B, ZNG1C, ZNG1E, ZNG1F, ZSWIM8
